8305C THYROID
Homo sapiens, Enrichr library Cancer Cell Line Encyclopedia

Set type: genes highly expressed in a cancer cell line relative to other lines
Resource: https://portals.broadinstitute.org/ccle/home

Genes (90):
ADTRP, ANKS6, AOX1, APCDD1L, BNC1, CAMK1G, CCIN, CCL11, CHST1, CLEC11A, CNIH3, COL10A1, COX7B2, CSF3, CUBN, DYNLRB1, ELFN2, ENTREP2, EPHB1, EVC, FAM225A, FBLN7, FIBIN, GABBR2, GZMA,
H2BC10, H2BC17, H2BC6, H2BC7, H2BC9, H3C8, H4C8, HBD, HSD11B1, IL1B, IL31RA, IL33, ITCH, KAAG1, KCNAB1, KCNK3, LGR5, LINC01711, LOC100130938, LOC100505491, LOC100505622, LOC100506267, LOC100506271, LOC100506941, LOC100507392,
LOC100507516, LOC149773, LOC201651, LOC285548, LTBP4, MAK16, MPP4, MT4, MXRA5, MYCT1, NETO1, NOX5, NPAS2, NSMCE3, NTNG1, NTNG2, OPCML, PAEP, PAX8, PDCD1LG2, PDPN, PLXNA4, POFUT3, PRKG2, RTL3,
SCN1B, SERPIND1, SH3RF3, SIPA1L3, SIRPA, SIRPB1, SIRPD, SLC24A3, SLITRK4, SORCS2, TIE1, TNFSF4, TSPAN18, TTI2, ZHX3
